Transcription factor: SIM1 (SIM bHLH transcription factor 1)
Species: Homo sapiens
Database: ChEA3 tissue library, circulatory
Content: genes co-expressed with the factor in samples of this tissue

Co-expressed genes (300):
ZFAT, RP11-824M15.3, CLEC2A, AC092718.1, RP3-354N19.1, NR0B1, AP000457.2, RP11-228G3.1, FLYWCH1P1, BRINP1, CCN5, RP11-757O6.7, E2F3P2, RP11-756P10.7, OR1N1, FAM90A6P, RP11-432M8.12, BOD1P1, HAO2, OR10G5P, KLF8P1, MMP27, RP11-408E5.6, SBSN, GRPEL2P1,
RPS2P46, AC103563.7, OR2M1P, PHB1P21, RP11-152F13.10, LGR6, OR5H7P, RP11-379P1.4, UBE2Q2P4Y, UBE2Q2P5Y, CTD-2547E10.3, PRKAG3, OR13F1, OR2A1, CYP19A1, RP11-702M1.2, SNURF, SNX5P1, PPL, GPC5, RP11-1H15.1, CH17-39B16.2, AIG1, OR2B7P, EEF1DP5,
QRSL1P2, ZSWIM1, MTCYBP18, CTD-2535L24.2, TOPORSLP, IRX1, AC008171.1, IGKV2OR2-10, AKR1E2, AC127070.1, ELOA3BP, RP11-863N1.4, SLC43A1, DNM1P47, RP11-507K12.1, ODAD2, ELAPOR2, ADCY8, OR4C49P, SP9, F2R, RP11-37O16.8, CNN2P1, SNRPEP2, RPTN,
RP11-439M15.1, OR56B3P, CTAG1A, OR13C4, FSTL5, POLR2CP1, CTC-344H19.6, RP11-831H9.11, HNRNPA1P11, RP3-455E7.1, ZBTB7C, TP63, PPIAP3, EFEMP1, DCAF12L1, FAT3, IFT122, AC114755.7, OSTF1P1, AC090625.1, CDON, RP11-506H20.2, RP11-343C2.9, YBX1P7, GDF7,
PRSS51, ACTG1P10, RPSAP53, GPR79P, AC005086.3, KNOP1P4, STON2, RP5-877J2.1, SLC25A5P1, TOX, MYO6, NEK4P1, SNRPGP2, FAM106DP, MCTP1, CTAG1B, RP11-638L3.2, RPL7P7, KCNJ12, RPL7P1, RP11-476I15.5, DIS3L, GAPDHP47, PPIAP13, CYP4F23P,
SERPINB3, RP4-682C21.2, KCNK15, ATP9A, PSMC1P7, RIMKLBP2, RSPO3, ADAM24P, RP11-395C17.1, HMGB1P5, RP13-619I2.2, HSP90AB2P, RP11-805F19.4, TXNDC5, RP11-432M8.3, RP11-498M14.2, EIF3KP1, UBE2SP1, LINGO2, RPS20P5, RP11-574F21.3, HTR1B, HERC2P2, RP11-231C18.3, OR52E1,
ERMP1, RP11-644F5.12, RP11-566K11.2, RP11-1236K1.8, SPATA20P1, TUBGCP3, SNX29P1, KRT8P19, RXFP4, RP11-815J4.7, PIEZO1P1, RP1-89D4.1, RP11-371A22.1, HERC2, AC140076.1, UNGP3, RP11-347H15.1, RP11-64K7.1, RP11-241I20.4, BTBD6P1, BMP4, MTATP6P7, RP3-344J20.3, RP11-752P2.2, RP11-157J24.1,
PPIAP16, ADAM1A, RTL1, MMRN1, SERPINA7, RP11-651P23.4, KBTBD11-OT1, KLK7, PCNPP4, RP13-39P12.2, RP11-420K14.2, RP11-781M16.1, PLA2G10, CCN2, KHDRBS3, RP11-514P8.7, ENPP7P1, DHX38, RP11-113A11.3, PLAC1, GATA2, EML2, CTSLP8, POLR3G, ENOPH1,
VWF, BCL2L10, USP17L11, SPTBN4, RP11-83J16.3, TLE1P1, SPINT1, TAS1R3, OR5BJ1P, CAD, CTD-2192J16.24, RP11-465I4.3, RP1-179P9.3, RP11-458D21.5, ENPP2, CTSL, AC010646.3, CTD-2576F9.1, DCHS1, APP, EEF1A1P1, RP11-345J13.1, CTBP2P6, RP11-140L24.4, ACTR8,
SART3, HMGN2P11, HTR2B, NOS2, EIF2S2P4, AC130360.8, TNN, AC073310.4, AC012362.3, FGF19, STK24P1, RIMBP3, RP11-175B9.2, DOCK1, AC003989.4, AC003002.6, FRRS1, ICE2P1, SEC14L1, RP11-822E23.4, MYL12AP1, AKAP8P1, RP11-424C20.2, CTBP2, KRT19P1,
CCL15-CCL14, HSD3B7, FLT4, POR, VWFP1, RP11-79L9.2, RP11-122G18.9, HMGN2P35, HNRNPA1P38, RP11-432L12.1, TNNC2, GRK6P1, ACTG1P11, ACTG1P2, UAP1L1, PALMD, AOX1, UBE2SP2, KCND2, HMGB1P29, BTF3P4, RP11-60C6.5, AP002530.2, GPR137C, RP11-25J3.2,
CTB-147C22.3, PRELID1P1, PDE4DIPP4, PHF8, ADAMTS7P3, ENPP7P12, NSD2, EVC2, RPL37P3, UQCRBP3, RENBP, RP11-139E19.2, GPS2P1, RP1-273G13.1, EML1, LSM1P2, AC069368.3, DRD1, LGMNP1, CLCN4, RAB3C, DCAF1, CTB-159G17.4, KEAP1, SCRN1
